Organism: Homo sapiens
Source: Human Reference Atlas ASCT+B tables
Organ: liver
References: https://doi.org/10.1097/00000478-200110000-00011; https://doi.org/10.1007/s00424-006-0152-8

Gene markers (2):
ALB, hepatocyte nuclear factor 4 alpha

Protein markers (3):
- MME (membrane metalloendopeptidase)
- ABCB11 (ATP binding cassette subfamily B member 11)
- CYP2D6 (cytochrome P450 family 2 subfamily D member 6 (gene/pseudogene))

Cell type: hepatocyte, liver
Located in: hepatic plate
